Organism: Mus musculus
Source: miEAA, miRBase Seed family mature

microRNAs (1):
- mmu-miR-3618-3p

microRNA set: UACAUUA
